Organism: Homo sapiens
Source: Harmonizome dataset COSMIC Cell Line Gene Mutation Profiles
Set type: cell line
Association: gene-cell line associations by mutation of gene in cell line
Measurement: gene mutation by data aggregation

Genes (471):
ABCA3 ABCB11 ABCC8 ABI3BP ACAN ADAM23 ADAMTS5 ADAMTSL2 ADGRG6 AHNAK AKAP12 ALG8 AMBN AMELX AMER3 ANGPT2 ANKRD36 AP3B2 ARHGAP20 ARHGAP24 ARHGAP44 ARHGEF25 ASPM ASTN2 ASXL3
ATF6 ATP11B ATP8B3 ATXN2L B4GALNT3 BCAS3 BCL11B BEST4 BET1L BRD1 BRWD1 BRWD3 BTN2A2 C6 CABIN1 CACNA1A CACNA1F CACNA1G CACNA1H CACNA1S CACNA2D1 CACNA2D3 CALCR CARD8 CBLN4
CCDC180 CCDC22 CCDC80 CCDC88C CCHCR1 CCL14 CCND3 CCNT1 CCPG1 CDCA2 CDH12 CDH20 CELSR2 CELSR3 CEP131 CFH CHD2 CHPT1 CHRNE CHST5 CIP2A CLCA2 CNBP COG3 COL23A1
COL25A1 COL4A4 COL6A3 COL7A1 CP CPNE3 CPO CPQ CRISPLD1 CSMD1 CTIF CYFIP1 CYP11B1 CYP4F8 DCHS2 DDC DEPDC1 DERL1 DGAT2L7P DHX40 DIAPH2 DIAPH3 DIPK1A DLG2 DNAH6
DNAH7 DNAH8 DNAJC13 DOCK3 DOP1B DUSP12 DUSP4 DUT DYNC1H1 EBF3 EFR3B EFTUD2 ELP4 EMD EMP1 ENOX1 EPRS1 EPYC ERGIC2 ERP44 ETNPPL ETV6 EZH1 FAM149A FAM47B
FASN FAT2 FAT4 FCRL1 FHDC1 FKBP15 FKBP1A FKBP1C FLG2 FLNA FMO2 FOXD4L1 FREM1 FSCN3 FUT1 GAD1 GALR3 GARRE1 GATAD2A GC GCM1 GDF15 GHDC GLB1L GLP1R
GNAS GPKOW GPR75 GPRIN2 GSE1 H1-2 H3C2 HAUS3 HLA-C HLA-DQA2 HMCN1 HNRNPUL2 HORMAD1 HOXA5 HTR3A HUNK IDI2 IFRD2 IGBP1 IGSF3 IHO1 IL13RA2 IL23R IMPG2 INCENP
INF2 INPP5D INTS8 IRX4 ITGA5 ITGAM ITGAV JAK3 JAKMIP2 JPH4 KCNG2 KCNS3 KHSRP KIAA1549 KIAA1671 KIF21B KIR2DL1 KLF11 KLHL10 KLK10 KLK2 KMT2A KMT2D KRT83 KRTAP10-7
LEO1 LHX6 LIG4 LOXL1 LRFN5 LRIG3 LRP1B LRR1 LRRC53 LRRC7 LRRCC1 LRTM1 MAGEE2 MAP2K2 MAP3K9 MAP4K1 MAP7 MAPK8IP1 MAPK9 MARF1 MARK3 MAST4 MCM10 MCM8 MDN1
MED12 MED13L MEP1B MICAL2 MITD1 MLPH MMP16 MPDZ MUC12 MUC4 MUSK MYH14 MYRIP MYT1 NALCN NCOA3 NEB NF1 NOP14 NOX3 NPAT NPY4R NSUN2 NTN4 NUP98
NUTM2F NUTM2G OGDH OPN3 OR1A1 OR2J2 OR2L3 OR4C6 OR51G1 OR5C1 OR5D16 OR9Q1 OSBPL6 OTOGL OXCT2 P4HA2 PAN2 PAPPA PCDH17 PCLO PCSK2 PCYOX1L PDE1A PDE6A PDE6B
PDHA2 PDXDC1 PHF20 PHLDA1 PI15 PI4KA PIK3C2G PITPNM3 PITX2 PLA2G2A PLCB2 PLCXD2 PLEKHA8P1 PLK4 PLPP6 PNMA3 PNPT1 POLK POM121L2 POMGNT1 PON2 PPM1E PPP1R8 PPP1R9A PPP2R5B
PRAM1 PRDX2 PRICKLE2 PRKCI PRRC2A PSMA4 PTEN PTK2B PTPN11 PTPN13 PURG QSER1 QTRT2 RAD52 RAD9A RAI2 RANBP2 RBM41 RFPL3 RFPL4A RGPD1 RGS8 RGS9 RIPK4 RNASEH2C
RNF25 RNF43 RNF6 ROBO2 RPL35A RPTOR RUBCN RYR1 SACK1B SALL4 SAMHD1 SCARF1 SCN2A SCN3A SEC31B SEMA4G SEMA5A SETX SH3TC2 SHMT2 SLC12A7 SLC19A1 SLC24A1 SLC28A2 SLC45A2
SLC5A10 SLC9B1 SLIT2 SMOC2 SNCAIP SNX5 SNX7 SOX3 SPATA16 SPG11 SPP1 SPTBN5 SREBF1 SSH3 STARD9 STAT5A STEAP2 STK17A STXBP5 STXBP5L SUPT4H1 SUSD4 SUZ12 SVEP1 SYBU
SYNE1 SYNE2 TAS1R1 TBC1D31 TBC1D4 TCF23 TCF7L1 TCHH TEKT1 TEKT5 TENM2 TGFBR3 TGIF2LX TH THSD4 TIAM1 TIMP1 TKFC TKTL2 TLN2 TLR6 TMC5 TMC7 TMED4 TMEFF1
TMEM128 TMEM67 TMEM94 TMF1 TNC TNR TP53 TP53I13 TP53RK TRAF4 TRH TRIM31 TRIM47 TRIO TRIOBP TRMT61B TRPM7 TSLIG3C TTBK1 TTC21B TTC31 TTLL3 TTN TUBD1 TUBGCP3
UBQLN3 UGT1A4 UGT1A9 UGT2B4 UNK USH2A USP19 USP33 UTRN VARS1 VLDLR VPS26A VPS53 VWA5B1 VWA5B2 VWC2L VWCE WDR17 WDR27 WFDC9 WNT3A WT1 XIRP2 XPC XPNPEP2
XRCC1 YWHAQ ZBTB20 ZBTB26 ZBTB32 ZC3H4 ZEB2 ZFAND6 ZIM3 ZKSCAN5 ZNF234 ZNF518B ZNF627 ZNF721 ZNF724 ZNF729 ZNF768 ZNF77 ZNF808 ZNF831 ZSCAN18

Gene set: TUR
disease: histiocytic lymphoma; neomycin resistant (Cell Line Ontology, CLO_0009447)
